# calmodulin-activated dual specificity 3',5'-cyclic-GMP, 3',5'-cyclic-AMP phosphodiesterase activity

Organism: Bos taurus
Source: Gene Ontology annotations
Aspect: molecular function
Evidence codes: IBA biological aspect of ancestor; IDA direct assay; IEA electronic annotation

Catalysis of the reactions: 3',5'-cyclic AMP + H2O = AMP + H+ and 3',5'-cyclic GMP + H2O = GMP + H+; this activity is activated by binding to calcium-bound calmodulin.

Genes annotated directly (2):
- PDE1A (phosphodiesterase 1A): enables, IDA PMID:7568196; IEA; IBA
- PDE1B (phosphodiesterase 1B): enables, IDA PMID:7568196; IBA

Identifier: GO:0004117
Parent terms: is a 3',5'-cyclic-AMP phosphodiesterase activity; is a 3',5'-cyclic-GMP phosphodiesterase activity
